# SLC26A1 IDG ionchannel ARCHS4 coexpression

Organism: Homo sapiens
Source: Enrichr library ARCHS4 IDG Coexp
Set type: genes whose expression correlates most with the named gene across public RNA-seq samples
Resource: http://amp.pharm.mssm.edu/archs4

Genes (299):
RPTOR, SERPINA1, DGKQ, FMO5, SARDH, LENG8, SYMPK, MLLT6, BAAT, CPN2, SRCAP, SLC17A9, AC208162.1, SACK1H, ZSWIM8, H6PD, SEC16A, GJB1, C8A, ZNF512B, ALB, AMBP, RBP4, C2, HAO2,
SLC12A7, SERPINA4, SLC39A14, LRP5, HPR, TMEM259, FBRSL1, SLC38A10, BCAM, ASPSCR1, NDOR1, SLC17A4, APOC2, ITIH2, VTN, UPF1, FBXW5, ASGR1, SRRM2, RUSF1, RRBP1, TMEM63A, OPLAH, APCS, PGLYRP2,
SLC25A47, GIGYF1, PRRC2A, KIF12, REPIN1, EPS8L2, OGFR, CIC, F5, RP11-958N24.1, D2HGDH, HSD17B6, SERPIND1, CYP2C9, PROC, PTPN23, AZGP1P1, SCAP, TF, INPPL1, SLCO1B1, TFR2, ESRP2, MROH1, PKLR,
PCYT2, AGXT, GLYCTK, CERS2, GCN1, SEMA4G, BLTP2, PAH, SAA4, HRG, G6PC1, HPX, F2, ASGR2, DPYS, UGT1A9, GLTPD2, CLUH, GCGR, ANAPC2, TMPRSS6, USP19, HPD, SLC22A7, TBC1D9B,
RAI1, NOP9, ACSM2B, ABCC6, PLXNB1, EPHX1, GOLT1A, HGFAC, RBP5, TRAJ3, MAN2C1, SCAF1, PLXNB2, RP11-5A19.5, MASP2, AC225828.1, ANGPTL3, ALDH4A1, PA2G4P3, APOC4-APOC2, SERPINA11, C4B_2, FGL1, LBP, ARG1,
ARFGAP1, IDUA, ERF, C1RL, KNG1, ZNF316, C6, PRR12, F9, SLC2A2, ANG, CPN1, PPP1R16A, SLC22A1, TNRC18, MST1P2, MAP3K11, CORO1B, C8B, SERPINC1, MLXIPL, ORM1, INTS1, TAOK2, HYAL1,
CEP170B, AGFG2, AGT, POLRMT, MOGS, SCRIB, CICP14, EIF4G1, DNM2, APOA5, PPP6R2, UGT1A4, TUBGCP6, SNRNP70, C3, ABCG8, FTCD, CPSF1, SPATA20, PROZ, APOC1, ECHDC2, PCK2, ACAA1, INF2,
COL27A1, ITIH3, CUL9, NUMA1, SULT2A1, ACSM2A, APOM, MAT1A, HGD, APOE, DUSP9, F7, HNF4A, ADH1A, DVL1, ABCC3, AHSG, MGAT4B, PIEZO1, HPN, AKT1, PRODH2, AOX1, CPB2, PKD1P1,
FETUB, PC, FZR1, TRBV5-1, AC254847.1, ITIH1, TAT, GAA, CYP8B1, INHBC, SERPINF2, C2orf72, ATG2A, CES1, SBF1, FGA, SEPTIN9, MSX2P1, RTEL1-TNFRSF6B, POR, MINK1, UGT2B4, COL18A1, PLG, P4HB,
HAO1, MBL2, OSGIN1, ACSM5, SERPINA6, CNNM3, UGT1A3, CYP4A11, C8G, GPT, SLC38A3, FGFRL1, BHMT2, PFKL, ERGIC1, C5, SLC29A2, RP5-966M1.6, KDM2A, HTT, TM4SF5, LAMA5, CYP4F2, CTDSP1, SLC2A4RG,
SLC25A10, WASH5P, ORM2, HDAC10, ADH6, SLC4A2, SDF4, DUS1L, APOC4, PPP6R1, PPP1R12C, RP11-1212A22.1, FGFR4, APOH, ASL, ZC3H7B, ABCB11, SREBF1, CAPN15, ARHGEF10L, ASPG, WDR81, F12, FURIN, NR1I2,
HAAO, CYP2D6, PLEC, FASN, F13B, AKR1C4, KMT2B, ITIH4, GAK, CYP2C8, BHMT, ZBTB7B, UGT2B10, LTBP3, KMT2D, SCARB1, SDS, C3P1, PCNX3, SLC43A1, NCOR2, OR2I1, SMG5, RAB43
